Transcription factor: LIN28A (lin-28 RNA binding posttranscriptional regulator A)
Species: Homo sapiens
Database: ChEA3 tissue library, heart
Content: genes co-expressed with the factor in samples of this tissue

Co-expressed genes (300):
SINHCAF, SALL4, ORC1, NELL2, CELSR3, AUNIP, NKAIN1, PROKR1, TRIM71, FOXA3, KIF5C, CD24, RAB39A, INAVA, DEPDC1B, KCNK5, CECR2, NKX1-2, SELENOV, UGT3A2, CENPH, NCAN, PTPRZ1, FANCD2, RAD54L,
HNRNPA1, WDHD1, ZIC3, SALL2, SLC7A3, FGFR4, CDC25A, RCC2, CHEK1, CEP72, LOC102724560, ST8SIA3, GABRQ, PASK, SYNDIG1L, NPM1, FZD7, RFWD3, DRAXIN, SEPTIN3, TIMELESS, PPAT, MREG, DNA2, MSH6,
CDCA5, VRTN, DSCC1, HMGB3, RMI2, ESRP1, FOXI3, NUP205, CDCA7, HELLS, MAP3K9, LRRN1, L1TD1, PAICS, FBN3, NUDT10, PHF21B, CDC25C, CHEK2, TTLL6, USP44, FOXH1, MCM10, EIF4E1B, MSANTD3-TMEFF1,
SPAG5, SKA3, UNG, RP11-746P2.3, ZNF649, MASTL, RP11-369G6.2, CNTNAP2, OVOL2, MTF2, MYBL2, RAB19, KDF1, DISP3, GAD1, CTSV, DLGAP5, PRIM1, LAMA1, GINS1, ZNF93, DDX11, BUB1B, SMARCD1, ZNF730,
PLCH1, NUTM1, BNIP3P17, CDC6, KDM2B, FLVCR1, TERT, ACVR2B, GLDC, RP6-24A23.6, CCNB2, NDC1, NCAPG2, PRTG, PLPPR5, IGFBPL1, ADGRV1, MSH2, HASPIN, MCM6, EPHX3, ZNF695, AC005307.3, CAPN13, TMEFF1,
SCML2, FANCI, AP1M2, HAS2, P3H2, FBL, SYN3, NCAPH, SEMA6A, ESPL1, SRSF7, CRABP1, GREB1L, SPTSSB, ZNF589, CCDC138, PHGDH, PSIP1, E2F5, SYT6, NETO1, HSP90AB1, SULT4A1, TTLL4, FBXO5,
SKA1, TMEM125, RPLP0, GPRIN2, LPAR2, SBK1, CDC7, KEL, NLN, MCM7, PPM1H, CENPV, POLE, WNK3, CSE1L, CRIPTO, KDM1A, PLP1, RFC3, DDIAS, PLK4, TGIF1, NASP, SLC2A3, RNASEH2A,
CRYGN, FANCA, MCM2, CPLX2, CCKBR, ADGRG5, ZIK1, ARHGAP19, DTL, LMNB1, TEX19, SALL3, HAUS1, PROM1, ESRP2, NUP50, RP5-862P8.2, PTMA, DYDC2, ZNF195, PTPN13, CBLC, SALL1, STIL, ZNF732,
RAB25, DLEU7, TSGA10IP, LHFPL4, NR6A1, KIF4A, EXO1, PIF1, CCDC77, SLC5A6, P2RX2, NEMP1, FZD5, RP11-520B13.8, DBF4, CSNK2A2, FRAT2, ZNF92, CPSF3, GPC2, NMU, PSRC1, CDCA8, RP11-40A7.2, TRAIP,
ZFP42, PMAIP1, BLM, CGN, MIS18A, TIGD4, NLGN4X, RP5-1155K23.4, SLC4A8, KRTCAP3, RUBCNL, RRP1B, ADAMTS20, SLC16A9, CENPU, STOX1, IGLON5, BMPER, KCNG3, ZSCAN21, RPL4, AMER3, MCM3, PLK1, ZGRF1,
CAD, PAK1, LONRF1, CYB5D1, TESMIN, ZNF681, RFC4, ELOVL6, MAP7, GNG4, LIX1, DSG2, APELA, KIF5A, RPSA, TMPRSS2, GPR19, FAM89A, CLCN5, TOX3, PIMREG, LGR4, PSKH2, RP11-1035H13.3, FAM234B,
ABHD17B, CRYBG2, KLHDC7A, RP11-640N20.6, SPMIP5, GALNT12, MAD2L2, SMC3, LGR5, GUCA1A, CCNJ, BRIP1, NUP160, SACK1H, UTP18, CKS1B, SEPHS1, NONO, MEX3C, FAM220CP, RAD51AP1, MYCL, KIF2C, FAM169A, CCNB1
